Gene set: PMC9513395-fonc-12-925537.nxml--STAT6 STAT6
Species: Homo sapiens
Database: Enrichr library Rummagene transcription factors
Study: PMC9513395
Set type: gene sets mined from supplementary tables of open-access papers
Resource: https://rummagene.com/

Genes (16):
- ALPK1 (alpha kinase 1)
- ARHGAP27 (Rho GTPase activating protein 27)
- BAZ2A (bromodomain adjacent to zinc finger domain 2A)
- CASP8 (caspase 8)
- ELF1 (E74 like ETS transcription factor 1)
- GIT2 (GIT ArfGAP 2)
- GMIP (GEM interacting protein)
- IRAK4 (interleukin 1 receptor associated kinase 4)
- ITSN2 (intersectin 2)
- KMT2D (lysine methyltransferase 2D)
- NUMB (NUMB endocytic adaptor protein)
- PHYKPL (5-phosphohydroxy-L-lysine phospho-lyase)
- RREB1 (ras responsive element binding protein 1)
- SP1 (Sp1 transcription factor)
- TRIM38 (tripartite motif containing 38)
- TRIM56 (tripartite motif containing 56)
